Organism: Rattus norvegicus
Source: SMPDB, Enrichment Map gene sets
Note: members projected from human orthologs

Genes (25):
Cbr1 Cyp2u1 Akr1c3 Ptges Ptgds Prxl2b Tbxas1 Cyp4f18 Ltc4s Cyp2b2 Cyp4f17 Cyp2j4 Cyp4f4 Ptgs1 Alox12 Alox12b Alox15 Ptgs2 Ephx2 Alox15b Alox5 Cyp2e1 Lta4h Gpx1 Ptgis

Pathway: Nabumetone Action Pathway
Identifier: SMP0000114
